Organism: Homo sapiens
Source: Harmonizome dataset GO Molecular Function Annotations
Set type: molecular function
Association: gene-molecular function associations from curated gene annotations
Measurement: association by literature curation

Genes (13):
- EBP (EBP cholestenol delta-isomerase)
- HSD3B1 (hydroxy-delta-5-steroid dehydrogenase, 3 beta- and steroid delta-isomerase 1)
- MIF (macrophage migration inhibitory factor)
- EHHADH (enoyl-CoA hydratase and 3-hydroxyacyl CoA dehydrogenase)
- EBPL (EBP like)
- DCT (dopachrome tautomerase)
- SREBF2 (sterol regulatory element binding transcription factor 2)
- ECI2 (enoyl-CoA delta isomerase 2)
- IDI1 (isopentenyl-diphosphate delta isomerase 1)
- IDI2 (isopentenyl-diphosphate delta isomerase 2)
- DDT (D-dopachrome tautomerase)
- HSD3B2 (hydroxy-delta-5-steroid dehydrogenase, 3 beta- and steroid delta-isomerase 2)
- ECI1 (enoyl-CoA delta isomerase 1)

Gene set: intramolecular oxidoreductase activity, transposing c=c bonds
Catalysis of an oxidation-reduction (redox) reaction in which the hydrogen donor and acceptor are the same molecule, one or more carbon-carbon double bonds in the molecule are rearranged, and no oxidized product appears. (Gene Ontology, GO_0016863)
Link: http://amigo.geneontology.org/amigo/term/GO:0016863
